# Hair Follicle Degeneration MP:0003413

Organism: Mus musculus
Source: Enrichr library MGI Mammalian Phenotype Level 4 2024
Set type: genes associated with a phenotype
Resource: http://www.informatics.jax.org/

Genes (9):
- Aars1 (alanyl-tRNA synthetase 1)
- Cers4 (ceramide synthase 4)
- Dsg4 (desmoglein 4)
- Gk5 (glycerol kinase 5)
- Hr (Hr, lysine demethylase and nuclear receptor corepressor)
- Krt17 (keratin 17)
- Pfkl (phosphofructokinase, liver, B-type)
- Dsc1 (desmocollin 1)
- Slc30a4 (solute carrier family 30 (zinc transporter), member 4)
